# dolichol-linked oligosaccharide biosynthetic process

Organism: Danio rerio
Source: ZFIN single-gene phenotypes, by affected structure or process
Aspect: biological process

The chemical reactions and pathways resulting in the formation of dolichol-linked oligosaccharide, usually by a stepwise addition of glycosyl chains to endoplasmic reticulum membrane-bound dolichol-P.

Genes whose perturbation gives this phenotype (1):
- mpi (mannose phosphate isomerase): (disrupted) AB + MO1-mpi ZDB-PUB-120822-17

Identifier: GO:0006488
Synonyms: dolichol-linked oligosaccharide anabolism; dolichol-linked oligosaccharide biosynthesis; dolichol-linked oligosaccharide formation; dolichol-linked oligosaccharide synthesis; N-linked glycan precursor biosynthesis; N-linked glycan precursor biosynthetic process
Parent terms: is a carbohydrate derivative biosynthetic process; part of protein N-linked glycosylation
